Set: aleukemic leukemia cutis
Species: Homo sapiens
Database: Harmonizome dataset DISEASES Text-mining Gene-Disease Association Evidence Scores
Set type: disease
Association: gene-disease associations from automated text-mining of biomedical literature
Measurement: association by text-mining

Genes (14):
RARA HAVCR1 MYH11 LYZ NCAM1 NPM1 MPO CD7 FUT4 CD33 FLT3 CD34 DNTT CD68
